regulation of long-term neuronal synaptic plasticity
Macaca mulatta, Gene Ontology annotations

A process that modulates long-term neuronal synaptic plasticity, the ability of neuronal synapses to change long-term as circumstances require. Long-term neuronal synaptic plasticity generally involves increase or decrease in actual synapse numbers.

Identifier: GO:0048169
Parent terms: is a regulation of neuronal synaptic plasticity
Child terms with annotated genes: positive regulation of long-term neuronal synaptic plasticity (5)
Aspect: biological process
Evidence codes: IBA biological aspect of ancestor; IEA electronic annotation

Genes annotated directly (2):
- A0A5F7ZJN7: involved in, IBA
- RAB5A (RAB5A, member RAS oncogene family): involved in, IBA

Genes annotated directly: involved in, IEA (4):
APP, NETO1, SYP, NDST1

Further genes annotated to more specific terms (5):
FMR1, SHANK3, FXR2, FXR1, NEURL1
